Organism: Homo sapiens
Source: GenCC gene-disease validity submissions

Genes (8):
- ACTA1 (actin alpha 1, skeletal muscle): supportive (autosomal dominant, Orphanet)
- KBTBD13 (kelch repeat and BTB domain containing 13): supportive (autosomal dominant, Orphanet) PMID:20301465 PMID:21104864
- KLHL41 (kelch like family member 41): supportive (autosomal dominant, Orphanet) PMID:24268659
- MYPN (myopalladin): supportive (autosomal dominant, Orphanet) PMID:28017374
- NEB (nebulin): supportive (autosomal dominant, Orphanet)
- TNNI1 (troponin I1, slow skeletal type): limited (autosomal recessive, ClinGen) PMID:25613900 PMID:36520026
- TPM2 (tropomyosin 2): supportive (autosomal dominant, Orphanet) PMID:23378224 PMID:23413262
- TPM3 (tropomyosin 3): supportive (autosomal dominant, Orphanet) PMID:7704029

Disease: childhood-onset nemaline myopathy
Identifier: MONDO:0015738
